# PRDM1 (PR/SET domain 1)

Organism: Homo sapiens
Source: RegNetwork

Targets (55):
- AGO4 (argonaute RISC component 4)
- AMIGO2 (adhesion molecule with Ig like domain 2)
- ANKRD30BL (ankyrin repeat domain 30B like)
- ANO3 (anoctamin 3)
- APOBR (apolipoprotein B receptor)
- APOL2 (apolipoprotein L2)
- ATXN1 (ataxin 1)
- BTN3A3 (butyrophilin subfamily 3 member A3)
- C4BPB (complement component 4 binding protein beta)
- CCR7 (C-C motif chemokine receptor 7)
- CD19 (CD19 molecule)
- CIITA (class II major histocompatibility complex transactivator)
- CORO1A (coronin 1A)
- DNAJC30 (DnaJ heat shock protein family (Hsp40) member C30)
- FANK1 (fibronectin type III and ankyrin repeat domains 1)
- FNBP1 (formin binding protein 1)
- GBA1LP (glucosylceramidase beta 1 like, pseudogene)
- GCSAM (germinal center associated signaling and motility)
- ID3 (inhibitor of DNA binding 3)
- IKZF3 (IKAROS family zinc finger 3)
- INPPL1 (inositol polyphosphate phosphatase like 1)
- IRF4 (interferon regulatory factor 4)
- ITPR1 (inositol 1,4,5-trisphosphate receptor type 1)
- ITPRID2 (ITPR interacting domain containing 2)
- LMO2 (LIM domain only 2)
- MALAT1 (metastasis associated lung adenocarcinoma transcript 1)
- MKI67 (marker of proliferation Ki-67)
- MYC (MYC proto-oncogene, bHLH transcription factor)
- MYO16 (myosin XVI)
- NR4A3 (nuclear receptor subfamily 4 group A member 3)
- OLR1 (oxidized low density lipoprotein receptor 1)
- PCNA (proliferating cell nuclear antigen)
- PDE4DIP (phosphodiesterase 4D interacting protein)
- PRR5L (proline rich 5 like)
- REDIC1 (regulator of DNA class I crossover intermediates 1)
- RIC3 (RIC3 acetylcholine receptor chaperone)
- ROCK1P1 (Rho associated coiled-coil containing protein kinase 1 pseudogene 1)
- SCARNA27 (small Cajal body-specific RNA 27)
- SEC22B (SEC22 homolog B, vesicle trafficking protein)
- SLC16A5 (solute carrier family 16 member 5)
- SLC7A2 (solute carrier family 7 member 2)
- SP110 (SP110 nuclear body protein)
- SPI1 (Spi-1 proto-oncogene)
- STAR (steroidogenic acute regulatory protein)
- TCIM (transcriptional and immune response regulator)
- TLE1 (TLE family member 1, transcriptional corepressor)
- TLE2 (TLE family member 2, transcriptional corepressor)
- TLE5 (TLE family member 5, transcriptional modulator)
- TM4SF1 (transmembrane 4 L six family member 1)
- TMEM52B (transmembrane protein 52B)
- TRIM44 (TRIM family member 44)
- USP20 (ubiquitin specific peptidase 20)
- VEZF1 (vascular endothelial zinc finger 1)
- ZKSCAN2 (zinc finger with KRAB and SCAN domains 2)
- ZSCAN31 (zinc finger and SCAN domain containing 31)
